Organism: Homo sapiens
Source: miEAA, miRWalk GO mature

microRNAs (10):
hsa-miR-192-5p hsa-miR-100-5p hsa-miR-877-3p hsa-miR-10a-5p hsa-miR-215-5p hsa-miR-484 hsa-miR-92a-3p hsa-miR-324-5p hsa-miR-1301-3p hsa-miR-331-3p

microRNA set: GO0000276 mitochondrial proton transporting atp synthase complex coupling factor f o
